Acute vascular insufficiency of intestine (disorder)
Homo sapiens, DisGeNET, all sources

UMLS: C0001363
Class: Disease or Syndrome

Score below 0.1, mostly text-mined (8):
GOT2, HSPA5, IL6, PCYT1A, TAGLN, AOC3, NLRP3, CERNA3
